Relations of Homo sapiens OIT3 in MSigDB transcription factor motif sets, through Pathway Commons

OIT3 has its expression controlled by CEBPG; PAX2; STAT5A; STAT5B.